stereocilium membrane
Gallus gallus, Gene Ontology annotations

The portion of the plasma membrane surrounding a stereocilium.

Identifier: GO:0060171
Parent terms: is a neuron projection membrane; part of stereocilium
Aspect: cellular component
Evidence codes: IEA electronic annotation

Genes annotated directly: located in, IEA (4):
- MYO1C (myosin IC)
- USH2A (usherin)
- ADGRV1 (adhesion G protein-coupled receptor V1)
- RIPOR2 (RHO family interacting cell polarization regulator 2)
